Organism: Homo sapiens
Source: Harmonizome dataset COMPARTMENTS Curated Protein Localization Evidence Scores
Set type: cellular component
Association: protein-cellular component associations by integrating evidence from manual literature curation
Measurement: association by literature curation

Genes (125):
CIRSR RCHY1 WTAP RNPS1 FTO SON THAP7 DDX42 ATXN2L DYRK1A PRPF31 ELL WT1 OGG1 DGKQ RBM39 PHF5A CDK12 CDK13 CBY1 PPP1R8 RBM4 ALYREF ACIN1 APEX1
RBM11 SRSF6 COP1 SART3 ALKBH5 THOC1 PPP1CC FYTTD1 METTL3 DDX3X SF3B1 CWC22 NOC3L CHTOP SF3A3 SRSF1 SRSF2 SRY SAP18 AKAP17A U2AF2 EIF4A3 MBD1 ZBTB16 TRIM69
SUMO1 PIP5K1A EAF1 ZC3H14 PLRG1 PNN MECOM CDC5L SRRM1 SRRM2 POLDIP3 NEK6 PYHIN1 HSPA1B SPOP HSPA1A AFF2 CRNKL1 RBM27 RBM25 PATL1 WBP4 CSNK1A1 APBB1 PSKH1
CBX4 EEF1G SARNP TOPORS PSPC1 IFI16 DDX39B PIN1 NSRP1 CASC3 NONO TIMM50 PIAS2 NXF1 TRIM22 PRPF3 PRPF6 CLK2 CLK3 SMNDC1 SPRTN CXXC1 PLCB1 TENM1 EP400
EFTUD2 BASP1 PRPF19 RSRC1 SRSF5 PPIH MEF2C SRSF3 PQBP1 TFIP11 SLU7 U2AF1 GLIS2 ATPAF2 ZCCHC12 ZNF830 CRTC1 CCNL1 GLI3 MAML1 MAML3 WBP11 MAML2 GLI2 HIPK1

Set: nuclear speck
A discrete extra-nucleolar subnuclear domain, 20-50 in number, in which splicing factors are seen to be localized by immunofluorescence microscopy. (Gene Ontology, GO_0016607)
